# Fatty Acid iModulon

Organism: Escherichia coli K-12 MG1655
Source: iModulonDB, dataset modulome
Method: independent component analysis of an RNA expression compendium
Expression variance explained: 0.28%

Member genes:
- fadE (b0221): acyl-CoA dehydrogenase [Lipid transport and metabolism]
- ynfM (b1596): putative transporter YnfM [Amino acid transport and metabolism]
- fadD (b1805): fatty acyl-CoA synthetase [Lipid transport and metabolism]
- fadJ (b2341): 3-hydroxyacyl-CoA dehydrogenase FadJ [Lipid transport and metabolism]
- fadI (b2342): 3-ketoacyl-CoA thiolase FadI [Lipid transport and metabolism]
- fadH (b3081): 2,4-dienoyl-CoA reductase [Energy production and conversion]
- fadA (b3845): 3-ketoacyl-CoA thiolase [Lipid transport and metabolism]
- fadB (b3846): dodecenoyl-CoA delta-isomerase, enoyl-CoA hydratase, 3-hydroxybutyryl-CoA epimerase, 3-hydroxyacyl-CoA dehydrogenase [Lipid transport and metabolism]

Regulator: FadR
Function: Fatty acid degradation and biosynthesis
Category: Carbon Metabolism
Overlap with the known regulon: precision 88%, recall 32%
